cell-cell junction
Homo sapiens, Harmonizome dataset LOCATE Curated Protein Localization Annotations

A cell junction that forms a connection between two cells; excludes direct cytoplasmic junctions such as ring canals. (Gene Ontology, GO_0005911)

Link: http://locate.imb.uq.edu.au/searchpages/HumanGO:0005911.shtml
Set type: cellular component
Association: protein-cellular component associations from low-throughput or high-throughput protein localization assays
Measurement: association by data aggregation

Genes (25):
AMOT ARHGAP17 CLDN1 CLDN10 CLDN11 CLDN14 CLDN15 CLDN16 CLDN2 CLDN3 CLDN5 CLDN6 CLDN9 FIS1 ILK JAM2 MTDH PALS1 PARD3B PARD6A PTPRS SYNPO TJP1 VAPA WNK4
